Organism: Homo sapiens
Source: Enrichr library Rummagene signatures
Set type: gene sets mined from supplementary tables of open-access papers
Resource: https://rummagene.com/

Labelled down (1325):
AAMP AAR2 AASDHPPT ABCA2 ABCD3 ABCF1 ACAD9 ACAT1 ACBD3 ACLY ACTA2 ACTB ACTL6A ACTN1 ACTR1A ACTR2 ACTR3B ADAR ADCY10 ADNP ADRM1 AFG3L2 AHCY AHCYL1 AHSA1
AIFM1 AIMP1 AIMP2 AIP AK6 AKAP8 AKAP8L ALDH18A1 ALDH1B1 ALDH3A2 ALDH7A1 ALDOA ALKBH5 ALYREF AMER1 ANAPC1 ANAPC10 ANAPC16 ANAPC2 ANAPC4 ANAPC5 ANAPC7 ANGEL1 ANGEL2 ANKHD1
ANKHD1-EIF4EBP3 ANKMY2 ANKRD28 ANP32A ANP32CP ANXA2 ANXA2P2 AP1B1 AP2A1 AP2A2 AP2B1 AP2S1 AP3S1 APBA2 API5 ARF1 ARFIP1 ARHGAP20 ARHGDIA ARHGEF2 ARIH1 ARIH2 ARMC8 ARMCX3 ARMCX5-GPRASP2
ARPC4 ASB4 ASCC1 ASCC2 ASCC3 ASCL2 ASF1A ASH2L ASNS ATAD3A ATAD3B ATAD3C ATG7 ATP1A1 ATP1B3 ATP2A2 ATP5F1A ATP5F1B ATP5F1C ATP5F1D ATP5MK ATXN2L AZGP1 BAG2 BAG4
BAG5 BCCIP BCOR BCR BLMH BRCC3 BRIX1 BTBD7 BUB3 BYSL C1QBP CACYBP CAD CAMK2D CAND1 CANX CAPRIN1 CAPZA1 CAPZA2 CAPZB CARM1 CAT CBS CBX1 CBX3
CCAR2 CCDC137 CCDC8 CCDC86 CCNB1 CCNT1 CCT2 CCT3 CCT4 CCT5 CCT6A CCT6B CCT7 CCT8 CDC16 CDC23 CDC27 CDC34 CDC37 CDC42 CDC45 CDC5L CDK1 CDK2 CDK4
CDK9 CDSN CEP78 CFL1 CHAF1B CHCHD3 CHD3 CHD4 CHST9 CHTOP CIAO2B CIRBP CKAP4 CKB CKMT1A CKMT1B CLNS1A CLPB CLTC CNN2 CNN3 COLGALT1 COPB2 COPRS COPS2
COPS3 COPS4 COPS5 COPS6 COPS7A COPS7B COPS8 CORO1C COXFA4 CPNE3 CPOX CPSF2 CPVL CRKL CS CSDE1 CSE1L CSNK1D CSNK2A1 CSNK2A2 CSNK2A3 CSNK2B CST6 CSTF3 CTBP1
CTBP2 CTNNA1 CTNNAL1 CTNNBL1 CTNND1 CTPS1 CTPS2 CTTN CUL1 CUL2 CUL3 CUL4A CUL4B CUL5 CWC15 CYB5R3 DAP3 DARS1 DARS2 DBR1 DBT DCAF1 DCAF7 DCTN2 DDB1
DDOST DDX1 DDX17 DDX21 DDX24 DDX28 DDX39B DDX3X DDX3Y DDX5 DDX52 DDX6 DENND6A DENR DEPDC1 DHPS DHRS7B DHX15 DHX30 DHX32 DHX36 DHX40 DHX57 DHX9 DICER1
DIMT1 DKC1 DLAT DLD DLST DNAAF10 DNAJA1 DNAJA2 DNAJA3 DNAJB1 DNAJB6 DNAJC10 DNAJC16 DNAJC7 DNAJC9 DNPEP DPM1 DRAP1 DRG1 DTNA DUS3L DUT EBNA1BP2 ECSIT EEF1A1
EEF1A1P5 EEF1B2 EEF1D EEF1E1 EEF1G EEF2 EFHD2 EFTUD2 EIF2AK2 EIF2B1 EIF2B2 EIF2S1 EIF2S2 EIF2S3 EIF2S3B EIF3A EIF3B EIF3C EIF3CL EIF3D EIF3E EIF3F EIF3G EIF3H EIF3I
EIF3K EIF3L EIF3M EIF4A1 EIF4A3 EIF4B EIF4E EIF4E2 EIF4G1 EIF4G2 EIF5A EIF5AL1 EIF5B EIF6 ELAVL1 ELOB ELOC ELP1 ELP3 ELP4 EMD ENO1 ENTR1 EPRS1 ERAL1
ERP44 EWSR1 EXD2 EXOC3 EXOSC10 EXOSC2 EXOSC3 EXOSC4 EXOSC5 EXOSC6 EXOSC7 EXOSC8 EXOSC9 FAF1 FAF2 FAM120A FAM199X FAM91A1 FANCD2 FARSA FARSB FASN FASTKD2 FAU FBL
FBXO22 FBXO3 FIP1L1 FKBP5 FLAD1 FLII FNTA FTL FTO FUBP3 FUS FXR1 G3BP1 G3BP2 GANAB GAPDH GAR1 GART GATAD2A GATAD2B GATD3 GDI1 GDI2 GFAP GGCT
GID8 GINS3 GINS4 GLDC GLO1 GLRX3 GMPS GNAS GNL3 GPN1 GPN3 GPRASP2 GPS1 GRB2 GRPEL2 GRWD1 GSK3B GSTM2 GTF2I GTF3C1 GTF3C2 GTF3C3 GTF3C4 GTF3C5 GTPBP1
GYG1 GYS1 H1-0 H1-1 H1-10 H1-2 H1-4 H2AC4 H2AC8 H2AZ2 H2BC1 HACD3 HADHA HADHB HAT1 HAX1 HBS1L HCFC1 HDAC1 HDAC2 HDAC6 HDHD5 HDLBP HEATR3 HECTD1
HEXIM1 HMCN2 HMG20A HNRNPA0 HNRNPA1 HNRNPA1L2 HNRNPA1L3 HNRNPA2B1 HNRNPA3 HNRNPAB HNRNPC HNRNPCL1 HNRNPCL2 HNRNPCL4 HNRNPD HNRNPDL HNRNPF HNRNPH1 HNRNPH2 HNRNPH3 HNRNPK HNRNPL HNRNPLL HNRNPM HNRNPR
HNRNPU HNRNPUL1 HOXA5 HP1BP3 HPRT1 HSD17B10 HSD17B12 HSD17B4 HSDL2 HSP90AA1 HSP90AA4P HSP90AB1 HSP90AB3P HSP90B1 HSP90B2P HSPA14 HSPA1A HSPA1L HSPA2 HSPA4 HSPA4L HSPA5 HSPA8 HSPA9 HSPD1
HSPH1 HTRA2 HUWE1 HYOU1 IARS1 ICE2 IFT22 IFT27 IFT46 IFT52 IFT57 IFT74 IFT80 IFT88 IGF2BP1 IGF2BP2 IGF2BP3 ILF2 ILF3 IMMT IMPDH2 INA INSM2 INTS9 IPO4
IPO5 IPO7 IPO8 IPO9 IQCB1 IQGAP1 IRS4 ISOC1 ISOC2 ISY1 ISY1-RAB43 KARS1 KAT5 KBTBD7 KCTD1 KCTD5 KDM1A KHDRBS1 KHSRP KIAA1143 KIF2A KIFBP KPNA1 KPNA2 KPNA3
KPNA4 KPNA6 KPNB1 KRR1 LACTB LANCL1 LANCL2 LARP1 LARP4 LARP4B LBR LDHA LDHB LIN7A LMNA LMNB1 LMNB2 LMOD2 LONP1 LRPPRC LRRC1 LRRC41 LRRC59 LSM12 LSM14A
LSM14B LSM2 LSM3 LSM4 LSM6 LSM7 LSM8 LTV1 LUC7L2 LYAR MACROH2A1 MAEA MAGED1 MAGED2 MAGOHB MALSU1 MAP1A MAP1B MAP7D1 MAPK1 MAPK14 MARCKSL1 MAT2A MAT2B MATR3
MBD3 MCAT MCCC2 MCM10 MCM2 MCM3 MCM4 MCM5 MCM6 MCM7 MCMBP MCTS1 MDH2 MED17 METTL17 MIF MMS19 MOGS MORF4L1 MORF4L2 MOV10 MPDZ MPHOSPH6 MPLKIP MRE11
MRGBP MRM3 MRPL1 MRPL10 MRPL11 MRPL13 MRPL14 MRPL15 MRPL16 MRPL17 MRPL18 MRPL19 MRPL2 MRPL21 MRPL22 MRPL23 MRPL24 MRPL27 MRPL28 MRPL3 MRPL30 MRPL37 MRPL39 MRPL4 MRPL41
MRPL43 MRPL44 MRPL45 MRPL46 MRPL49 MRPL55 MRPL9 MRPS10 MRPS11 MRPS14 MRPS15 MRPS16 MRPS17 MRPS18B MRPS2 MRPS21 MRPS22 MRPS23 MRPS24 MRPS25 MRPS26 MRPS27 MRPS28 MRPS30 MRPS31
MRPS33 MRPS34 MRPS35 MRPS5 MRPS6 MRPS7 MRPS9 MRS2 MSH2 MSH6 MTA1 MTA2 MTAP MTDH MTERF3 MTHFD1 MTHFD1L MTHFR MTMR3 MTREX MYBBP1A MYL12A MYL12B MYL6 MYL6B
MYO1D MYO6 NAE1 NAGK NAP1L1 NAP1L4 NASP NCAPG NCBP1 NCBP2 NCBP2L NDUFA9 NDUFAF5 NDUFB4 NDUFS1 NDUFS2 NDUFS3 NDUFS8 NECAP1 NELFB NIFK NMD3 NME1 NOA1 NOB1
NOM1 NONO NOP2 NOSIP NPLOC4 NPM1 NPM3 NRDC NSMCE1 NSMCE3 NSUN2 NT5DC2 NTPCR NUCLEOLIN NUDC NUDT21 NUP155 NUP160 NUP188 NUP205 NUP37 NUP42 NUP43 NUP50 NUP85
NUP88 NUP93 NUSAP1 NXF1 NXN OLA1 OPA1 OPLAH ORC2 ORC3 ORC4 P4HB PABPC1 PABPC3 PABPC4 PABPN1 PAF1 PAICS PALS1 PANX3 PARK7 PARP1 PARP16 PARS2 PASK
PBDC1 PBK PC PCBP1 PCBP2 PCCB PCGF5 PCMT1 PCNA PCNX1 PDCD2 PDHA1 PDHA2 PDHB PDIA3 PDIA6 PDK3 PDLIM5 PEG3 PELO PFDN2 PFN1 PFN2 PGAM1 PGAM4
PGAM5 PGRMC1 PHAX PHB1 PHB2 PHF10 PHF6 PHGDH PIGT PIH1D1 PIP5K1A PJA2 PKM PLK1 PLOD1 PLOD2 PLRG1 PLS1 PLS3 PMPCA PMPCB PNMA2 PNO1 POLD2 POLDIP3
POLE3 POLR1C POLR2A POLR2B POLR2C POLR2E POLR2G POLR2H POLR3A POLR3D POLRMT POP1 PPA2 PPAT PPIA PPIE PPIL4 PPM1G PPP1CA PPP1CC PPP1R12A PPP2CA PPP2R1A PPP2R1B PPP2R2A
PPP2R2D PPP2R5E PPP3CA PPP5C PPP6C PPP6R1 PPP6R2 PPP6R3 PRDX1 PRDX2 PRDX3 PRDX4 PRDX6 PRG4 PRIM1 PRIM2 PRKACA PRKACB PRKAG1 PRKAR1A PRKAR2A PRKDC PRMT1 PRMT5 PRPF19
PRPF4 PRPF8 PRPS1 PRPSAP2 PRRC2A PRRC2C PSMA1 PSMA2 PSMA3 PSMA4 PSMA5 PSMA6 PSMA7 PSMA8 PSMB1 PSMB2 PSMB3 PSMB4 PSMB5 PSMB6 PSMB7 PSMC1 PSMC2 PSMC3 PSMC4
PSMC5 PSMC6 PSMD1 PSMD11 PSMD12 PSMD13 PSMD14 PSMD2 PSMD3 PSMD6 PSMD7 PSMD8 PSMD9 PSME1 PSME2 PSME3 PTBP1 PTCD1 PTCD3 PTDSS1 PTGES3 PTPRF PTRH2 PUF60 PYCR1
PYCR2 PYCR3 QPCTL RAB10 RAB1A RAB5A RAB5C RACK1 RAD18 RAD23B RAD51C RALY RAN RANBP1 RANBP10 RANBP2 RANBP6 RANBP9 RANGAP1 RARS1 RBBP4 RBBP5 RBBP7 RBFA RBM14
RBM14-RBM4 RBM22 RBM34 RBMX RCC1 RCC1L RCC2 RCL1 RCN2 RCOR1 RECQL4 RESF1 RFC1 RFC2 RFC3 RFC4 RFC5 RING1 RIOK1 RIOK2 RIOX2 RNF2 RNF220 RNGTT RNH1
RNMT RNPS1 RPA1 RPAP1 RPAP2 RPAP3 RPL10A RPL10L RPL11 RPL12 RPL13 RPL13A RPL14 RPL15 RPL17 RPL18 RPL18A RPL19 RPL21 RPL22 RPL23 RPL23A RPL24 RPL26 RPL26L1
RPL27 RPL27A RPL28 RPL29 RPL3 RPL30 RPL31 RPL32 RPL34 RPL35A RPL36 RPL36A RPL37A RPL37AP8 RPL38 RPL4 RPL5 RPL6 RPL7 RPL7A RPL8 RPL9 RPLP0 RPLP0P6 RPLP1
RPLP2 RPN1 RPN2 RPP30 RPP38 RPRD1A RPRD1B RPS10 RPS11 RPS12 RPS13 RPS14 RPS15 RPS15A RPS16 RPS17 RPS18 RPS19 RPS19BP1 RPS2 RPS20 RPS21 RPS23 RPS24 RPS25
RPS26 RPS26P11 RPS27L RPS28 RPS29 RPS3 RPS3A RPS4X RPS5 RPS6 RPS7 RPS8 RPS9 RPSA RPSA2 RPUSD3 RRBP1 RRP1 RRP12 RSAD1 RSL1D1 RSL24D1 RTCB RTRAF RUVBL1
RUVBL2 SAAL1 SAMD4B SAP18 SARNP SARS2 SART3 SBSN SCFD1 SDAD1 SDHA SDHB SEC13 SEC16A SEC22B SEC23A SEC23B SEC24C SEC61B SEH1L SERBP1 SERPINH1 SET SETSIP SF3A1
SF3A3 SF3B1 SF3B2 SF3B3 SF3B4 SFPQ SH3GL1 SHCBP1 SIMC1 SIRT1 SKIC8 SKP1 SLC16A1 SLC1A5 SLC25A11 SLC25A12 SLC25A13 SLC25A22 SLC25A3 SLC25A4 SLC25A48 SLC25A5 SLC3A2 SLC7A5 SLIRP
SLX9 SMARCA1 SMARCA5 SMARCB1 SMARCC2 SMARCD2 SMARCE1 SMC3 SMNDC1 SMU1 SND1 SNRNP200 SNRNP70 SNRPA1 SNRPB SNRPB2 SNRPD1 SNRPD2 SNRPD3 SNRPE SNRPF SNTB2 SNX9 SPECC1L SPG11
SPIN1 SPRTN SPTLC1 SRP14 SRP19 SRP54 SRP68 SRP72 SRPK1 SRPRB SRSF1 SRSF10 SRSF3 SRSF4 SRSF6 SRSF7 SRSF9 SSB SSBP1 SSR1 SSR4 SSRP1 STAU1 STEEP1 STIP1
STK3 STOML2 STON2 STRAP STUB1 SUGT1 SUN2 SUPT16H SUPT5H SYNCRIP TAF9B TARBP2 TARDBP TARS1 TARS2 TBC1D4 TBCK TBL2 TBP TBPL2 TBR1 TCF25 TCOF1 TCP1 TECR
TEFM TERF2IP TFAM TFB1M TFB2M TFCP2 THUMPD3 TIMM23 TIMM23B TIMM50 TIPIN TIPRL TKT TMA16 TMED10 TMED2 TMED5 TMED9 TMEM33 TMEM80 TMOD1 TMPO TNPO1 TNPO3 TOMM34
TPI1 TPP1 TRA2B TRAP1 TRAPPC3 TRAPPC4 TRAPPC5 TRIM26 TRIM28 TRIM41 TRIP4 TRMT10C TRMT11 TRMT112 TRMT1L TRRAP TSHZ3 TSLIG3A TSLIG3B TSN TSNAX TSPYL1 TSPYL6 TSR1 TTC4
TTC6 TTK TTLL11 TUBA1A TUBA1B TUBAL3 TUBB TUBB1 TUBB2A TUBB3 TUBB4A TUBB4B TUBB6 TUBG1 TUFM TUSC2 TUT1 TXN TXNDC5 U2AF1 U2AF2 UBA1 UBA52 UBE2L3 UBE2L5
UBE2O UBR5 UBXN1 UBXN7 UCHL5 UFD1 UGGT1 UNC13B UPF1 UQCC5 UQCRC2 URI1 USP11 USP15 USP34 USP7 USP9X UTP14A UTP14C VAPA VAPB VCP VDAC1 VDAC2 VIM
VPS18 VPS29 VPS33A VPS35 WASH2P WASH3P WASH4P WASH6P WASHC1 WASHC4 WDR11 WDR26 WDR5 WDR5B WDR6 WDR75 WDR77 WDR82 WDR87 WTAP XPO1 XRCC5 XRCC6 XRN2 YARS2
YBX1 YBX3 YME1L1 YPEL5 YWHAB YWHAE YWHAG YWHAH YWHAQ YWHAZ ZBTB10 ZC3H15 ZC3H8 ZC3HAV1 ZFP91 ZFR ZFYVE16 ZNF148 ZNF207 ZNF326 ZNF346 ZNF638 ZNF768 ZNHIT6 ZSWIM8

Set: PMC5725494-41467 2017 2146 MOESM4 ESM.xlsx-GFP-RQ4-TCA full-Supplementary Table 1 Identification Of The Proteins Pulled Down With RECQL4 By Mass Spectrometry
Study: PMC5725494
